GO term: negative regulation of apolipoprotein A-I-mediated signaling pathway
Species: Rattus norvegicus
Database: Gene Ontology annotations
Description: Any process that stops, prevents or reduces the frequency, rate or extent of apolipoprotein A-I-mediated signaling pathway.
Identifier: GO:1905095
Synonyms: down regulation of apolipoprotein A-I-mediated signaling pathway; down regulation of apolipoprotein A-I-mediated signalling pathway; down-regulation of apolipoprotein A-I-mediated signaling pathway; down-regulation of apolipoprotein A-I-mediated signalling pathway; downregulation of apolipoprotein A-I-mediated signaling pathway; downregulation of apolipoprotein A-I-mediated signalling pathway
Parent terms: is a negative regulation of signal transduction; is a regulation of apolipoprotein A-I-mediated signaling pathway
Regulates: negatively regulates apolipoprotein A-I-mediated signaling pathway
Aspect: biological process
Evidence codes: ISO sequence orthology

Genes annotated directly (2):
- Mir19b2 (microRNA 19b-2): involved in, ISO
- Mir19b1 (microRNA 19b-1): involved in, ISO
